Relations of Homo sapiens ZNF133 in MSigDB transcription factor motif sets, through Pathway Commons

ZNF133 has its expression controlled by LMO2; REPIN1; TCF3; VDR.